Organism: Homo sapiens
Source: Harmonizome dataset DGIdb Drug Targets 2026
Set type: drug
Association: protein-drug associations by data aggregation and curation
Measurement: association by data aggregation

Genes (8):
HTR1B, HTR1D, HTR1F, HTR1E, HTR7, MAPT, DRD1, DRD2

Set: DIHYDROERGOTAMINE MESYLATE
Link: https://dgidb.org/results?searchType=drug&searchTerms=DIHYDROERGOTAMINE MESYLATE
